Organism: Rattus norvegicus
Source: Rat Genome Database disease ontology annotations
Evidence codes: ISO sequence orthology

Genes annotated directly (1):
- Cd36 (CD36 molecule): ISO PMID:16014033

Disease: Retroperitoneal Fibrosis
A slowly progressive condition of unknown etiology, characterized by deposition of fibrous tissue in the retroperitoneal space compressing the ureters, great vessels, bile duct, and other structures. When associated with abdominal aortic aneurysm, it may be called chronic periaortitis or inflammatory perianeurysmal fibrosis.
Identifier: DOID:9005176
Synonyms: chronic periaortitides; Chronic Periaortitis; Idiopathic Retroperitoneal Fibrosis; Inflammatory Perianeurysmal Fibrosis; Ormond's Disease; Ormond Disease
Parent terms: is a Fibrosis
